Organism: Homo sapiens
Source: Harmonizome dataset GeneRIF Biological Term Annotations
Set type: biological term
Association: gene-biological term associations from literature-supported statements describing functions of genes
Measurement: association by literature curation

Genes (169):
ABCC8, ACE, ACHE, ADAM10, ADAM12, ADAM17, ADAMTS13, ADIPOQ, ADORA2A, AGER, AGT, AKT1, ALK, ANXA5, APC, APOA1, APOB, APOE, ARID1A, ASCL1, BAX, BCL2, BDNF, BRCA2, C3,
C9, CARD9, CCL2, CCL5, CCR1, CCT2, CD44, CD59, CDH2, CDKN1B, CHEK2, COL4A5, CRP, CST3, CTNNB1, CTTN, CXCL12, CXCL8, CYP19A1, CYP4V2, DEK, DMD, DPP4, DPYD, DRD2,
EGFR, ELAVL1, EPCAM, ESR1, ESR2, F11, F13A1, F2, F3, F5, F8, F9, FAF1, FECH, FGA, FGG, FOXF1, FOXP1, FST, GNA11, GNAQ, GP6, HADH, HIF1A, HRAS,
IL10, IL17RA, IL18, IL1B, IL1RN, IL23A, IL6, INHBA, ITGB3, JAK2, KCNA5, KCNAB1, KCND3, LIPG, LRRK2, LTF, MEFV, MKI67, MMP12, MMP13, MMP2, MMP26, MMP3, MMP7, MMP9,
MT-ATP6, MTHFR, MTM1, MTOR, MTRR, MUC2, MUC5AC, MUC6, NCSTN, NEFL, NF2, NFIB, NFKB1, NOS2, NOS3, NOTCH3, NPY, OFD1, P2RY12, PARP1, PAX6, PDCD5, PF4, PGR, PINK1,
PLG, PMM2, POLG, PRKCH, PRKN, PRNP, PROC, PROCR, PROS1, PTGIR, PTGS2, RAB7A, RB1, RBM20, RUNX2, S100B, SCN8A, SERPINE1, SFRP4, SGCE, SLC12A3, SLC2A1, SLC33A1, SLC6A8, SMYD3,
SPECC1L, SPECC1L-ADORA2A, SRSF1, TET2, TFPI, TFPI2, TGFB1, TGFBI, THAP1, THBD, TNF, TNFSF13B, TOR1A, UNC13D, USH2A, VEGFA, VKORC1, WRN, WT1

Gene list: deep
